Organism: Mus musculus
Source: miEAA, NPInter mature

microRNAs (19):
- mmu-miR-132-3p
- mmu-miR-15a-3p
- mmu-miR-15b-3p
- mmu-miR-16-1-3p
- mmu-miR-1907
- mmu-miR-1943-5p
- mmu-miR-195a-5p
- mmu-miR-212-3p
- mmu-miR-30a-3p
- mmu-miR-31-3p
- mmu-miR-322-3p
- mmu-miR-378a-3p
- mmu-miR-421-3p
- mmu-miR-433-3p
- mmu-miR-491-5p
- mmu-miR-497a-5p
- mmu-miR-511-5p
- mmu-miR-532-3p
- mmu-miR-684

microRNA set: Calu
